Sprn
Mus musculus, miEAA, miRTarBase mature

microRNAs (3):
mmu-miR-15a-5p, mmu-miR-181a-5p, mmu-miR-9-5p
